developmental cell growth (GO:0048588)
Homo sapiens, miEAA, GO Annotations indirect mature

microRNAs (32):
- hsa-miR-93-5p
- hsa-miR-449c-5p
- hsa-miR-125a-5p
- hsa-miR-7854-3p
- hsa-miR-221-3p
- hsa-miR-17-3p
- hsa-miR-197-5p
- hsa-miR-125b-5p
- hsa-miR-1301-3p
- hsa-miR-19a-3p
- hsa-miR-342-3p
- hsa-miR-6516-5p
- hsa-miR-6511a-5p
- hsa-miR-6769b-5p
- hsa-miR-8055
- hsa-miR-610
- hsa-miR-1910-3p
- hsa-miR-3132
- hsa-miR-4319
- hsa-miR-6808-5p
- hsa-miR-1304-5p
- hsa-miR-6806-5p
- hsa-miR-2682-5p
- hsa-miR-5195-5p
- hsa-miR-6777-3p
- hsa-miR-940
- hsa-miR-6893-5p
- hsa-miR-34b-5p
- hsa-miR-6769a-5p
- hsa-miR-1229-5p
- hsa-miR-455-3p
- hsa-miR-6134
